Organism: Danio rerio
Source: Alliance of Genome Resources disease annotations
Evidence codes: IEA electronic annotation

Associated genes (2):
- polg2 (polymerase (DNA directed), gamma 2, accessory subunit): implicated via orthology, IEA based on POLG2 (Hsa)
- twnk (twinkle mtDNA helicase): implicated via orthology, IEA based on mtDNA-helicase (Dme)

Disease: autosomal dominant progressive external ophthalmoplegia with mitochondrial DNA deletions 4
A chronic progressive external ophthalmoplegia that has material basis in heterozygous mutation in the POLG2 gene on chromosome 17q23.3.
Identifier: DOID:0111525
Synonyms: PEOA4; progressive external ophthalmoplegia, autosomal dominant 4
Parent terms: is a autosomal dominant disease; is a chronic progressive external ophthalmoplegia
